krt5
Homo sapiens, Harmonizome dataset GeneRIF Biological Term Annotations

keratin 5, type II. The protein encoded by this gene is a member of the keratin gene family. The type II cytokeratins consist of basic or neutral proteins which are arranged in pairs of heterotypic keratin chains coexpressed during differentiation of simple and stratified epithelial tissues. This type II cytokeratin is specifically expressed in the basal layer of the epidermis with family member KRT14. Mutations in these genes have been associated with a complex of diseases termed epidermolysis bullosa simplex. The type II cytokeratins are clustered in a region of chromosome 12q12-q13. [provided by RefSeq, Jul 2008] (NCBI Entrez Gene Database, 3852)

Set type: biological term
Association: gene-biological term associations from literature-supported statements describing functions of genes
Measurement: association by literature curation

Genes (3):
TARP, KRT5, KRT14
